Cell type: Ventricular cardiomyocytes, Heart
Species: Homo sapiens
Database: singleCellBase
Papers: A Spatiotemporal Organ-Wide Gene Expression and Cell Atlas of the Developing Human Heart | Transcriptional and Cellular Diversity of the Human Heart
Tissue: Heart

Markers, PMID 31835037 (36):
SORBS2 POPDC2 TPM1 BANCR MYBPC3 TTN TNNT2 TNNI3 FABP3 CRYAB MYL2 PPP1R12B CSRP3 ACTC1 MYL4 PLN CTD-2545M3.8 TNNC1 ENO3 NPPA TNNI1 ACTN2 SLC25A4 MYOM1 HSPB7
PDLIM5 MYL7 ANKRD1 NEBL HSPB3 SH3BGR MYH7 MYL3 LDB3 SMPX SLC8A1

Markers, PMID 32403949 (1):
RP11-532N4.fhl22
